Pathway: codeine and morphine pharmacodynamics pathway
Species: Rattus norvegicus
Database: Rat Genome Database Pathway Ontology annotations
Description: The pathway of codeine/morphine-target interaction and of the biochemical or physiological responses to drug. The drugs are potential ligands for the mu-opioid receptor, a class of opioid receptor. Opioid receptors are G-protein coupled receptors (GPCR) activated by endogenous and also exogenous opioids. Genetic variations can cause differences in the response of the organism to the drug.
Identifier: PW:0001246
Parent terms: is a codeine and morphine drug pathway
Evidence codes: ISO sequence orthology

Genes annotated directly: ISO from SMPDB (46):
- Adra1a (adrenoceptor alpha 1A)
- Atp1a1 (ATPase Na+/K+ transporting subunit alpha 1)
- Atp1a2 (ATPase Na+/K+ transporting subunit alpha 2)
- Atp1a3 (ATPase Na+/K+ transporting subunit alpha 3)
- Atp1a4 (ATPase Na+/K+ transporting subunit alpha 4)
- Atp1b1 (ATPase Na+/K+ transporting subunit beta 1)
- Atp1b2 (ATPase Na+/K+ transporting subunit beta 2)
- Atp1b3 (ATPase Na+/K+ transporting subunit beta 3)
- Atp1b4 (ATPase Na+/K+ transporting family member beta 4)
- Cacna1a (calcium voltage-gated channel subunit alpha1 A)
- Cacna2d2 (calcium voltage-gated channel auxiliary subunit alpha2delta 2)
- Cacnb1 (calcium voltage-gated channel auxiliary subunit beta 1)
- Chrna4 (cholinergic receptor nicotinic alpha 4 subunit)
- Chrnb2 (cholinergic receptor nicotinic beta 2 subunit)
- Cyp2d4 (cytochrome P450, family 2, subfamily d, polypeptide 4)
- Cyp3a2 (cytochrome P450, family 3, subfamily a, polypeptide 2)
- Dnajb11 (DnaJ heat shock protein family (Hsp40) member B11)
- Drd1 (dopamine receptor D1)
- Erp29 (endoplasmic reticulum protein 29)
- Fxyd2 (FXYD domain-containing ion transport regulator 2)
- Grin1 (glutamate ionotropic receptor NMDA type subunit 1)
- Grin2a (glutamate ionotropic receptor NMDA type subunit 2A)
- Grin3a (glutamate ionotropic receptor NMDA type subunit 3A)
- Hsp90b1 (heat shock protein 90 beta family member 1)
- Hspa5 (heat shock protein family A (Hsp70) member 5)
- Htr1a (5-hydroxytryptamine receptor 1A)
- Hyou1 (hypoxia up-regulated 1)
- Kcnd2 (potassium voltage-gated channel subfamily D member 2)
- Kcnip2 (potassium voltage-gated channel interacting protein 2)
- Oprm1 (opioid receptor, mu 1)
- Pcsk2 (proprotein convertase subtilisin/kexin type 2)
- Pdia2 (protein disulfide isomerase family A, member 2)
- Pdia4 (protein disulfide isomerase family A, member 4)
- Pdia6 (protein disulfide isomerase family A, member 6)
- Pomc (proopiomelanocortin)
- Ppib (peptidylprolyl isomerase B)
- Scn10a (sodium voltage-gated channel alpha subunit 10)
- Scn1b (sodium voltage-gated channel beta subunit 1)
- Sdf2l1 (stromal cell-derived factor 2-like 1)
- Slc6a2 (solute carrier family 6 member 2)
- Slc6a3 (solute carrier family 6 member 3)
- Slc6a4 (solute carrier family 6 member 4)
- Ugt1a1 (UDP glucuronosyltransferase family 1 member A1)
- Ugt1a2 (UDP glucuronosyltransferase 1 family, polypeptide A2)
- Ugt1a8 (UDP glucuronosyltransferase family 1 member A8)
- Ugt2b7 (UDP glucuronosyltransferase family 2 member B7)
